MANSC4 (Homo sapiens): relations recorded in curated interaction databases

MANSC4 interacts with BCAR1 (BioGRID) [PMID 33001583].